tRNA-specific ribonuclease activity
Macaca mulatta, Gene Ontology annotations

Catalysis of the hydrolysis of phosphodiester bonds in tRNA molecules.

Identifier: GO:0004549
Synonyms: tRNA-specific RNase activity
Parent terms: is a RNA nuclease activity; is a catalytic activity, acting on a tRNA
Child terms with annotated genes: tRNA-intron lyase activity (2); ribonuclease P activity (7); 3'-tRNA processing endoribonuclease activity (2)
Aspect: molecular function
Evidence codes: IEA electronic annotation; ISS sequence or structural similarity

Genes annotated directly (3):
- A0A5F7ZAL9: enables, IEA
- ANG (angiogenin): enables, ISS
- ELAC1 (elaC ribonuclease Z 1): enables, IEA

Further genes annotated to more specific terms (10):
RPP40, RPP30, RPP38, ELAC2, TSEN2, POP7, POP1, POP5, PRORP, TSEN34
